Phenotype: abdominal 5 lateral campaniform sensillum lc1
Species: Drosophila melanogaster
Database: FlyBase phenotype annotations (phenotypic class, or the anatomical structure affected)
Description: Any abdominal lateral campaniform sensillum lc1 (FBbt:00002855) that is part of some abdominal segment 5 (FBbt:00000026).
Identifier: FBbt:00002860
Synonyms: abdominal 5 lateral sensillum campaniformium lc1
Parent terms: is a abdominal lateral campaniform sensillum lc1; part of larval abdominal segment 5

Genes whose perturbation gives this phenotype (1):
- Nrg (Neuroglian): Nrg<l10> (larval stage, heat sensitive) PMID:9058324
